PMC4669786-cddis201510x9.xls-Union Down 633 Vs CTR 12H 24h-Unnamed 1
Homo sapiens, Enrichr library Rummagene signatures

Study: PMC4669786
Set type: gene sets mined from supplementary tables of open-access papers
Resource: https://rummagene.com/

Labelled down (466):
AAR2, AATF, ABCF1, ACSL6, ACSS2, ACTB, ACTBL2, ACVR1, ADAR, ADGRL2, AHSA1, AIG1, AKT1S1, ALDH18A1, ALG2, AMOTL2, ANKRD13B, AQP3, AR, ARAF, ARHGAP17, ARHGEF18, ARHGEF7, ASPNAT, ASTN2,
ATG4A, ATOX1, ATP6V0C, B3GLCT, B4GALT2, BABAM1, BAHD1, BBS12, BCL11A, BPGM, BRD3, BRD4, BRI3, BRK1, BRMS1L, BZW1, CAMK2G, CAMK2N2, CASP8AP2, CCDC106, CCDC32, CCDC92, CCN1, CCN2, CCND3,
CD200, CDH4, CDH6, CDHR1, CDK6, CDKN2A, CDR2L, CEP19, CHAMP1, CHCHD10, CHERP, CHMP7, CHST7, CIBAR1, CITED2, CLCN4, CLDN5, CLPB, CLSTN1, CMTM3, CNBP, CNN2, CNNM2, COLGALT2, COMMD5,
CPS1, CPTP, CPXM1, CREB3L2, CSK, CSNK2A2, CTBP1, CTSC, CUX1, DAP, DAPL1, DCAF15, DDA1, DDB2, DDHD2, DDX20, DIS3L2, DNAJB6, DOLK, DONSON, DPP4, DPP8, DPY19L4, DRAM1, DSEL,
EBP, ECE1, ECRG4, EEF1AKMT1, EGFR, EHD1, ELOVL6, ENDOD1, ENTREP1, ENTREP3, EPHB2, EPOP, ERAL1, EVA1A, EVI2A, EVL, F2R, F2RL1, F8A1, F8A2, F8A3, FAAP20, FAM120A, FAM181A, FAP,
FASN, FBN2, FBRSL1, FBXL16, FBXL18, FDX2, FKBP15, FKBP1A, FKBP1C, FKBP8, FLRT3, FOXK2, FOXO1, FOXRED2, FRMD3, FTH1, FTO, FURIN, G3BP2, GAD1, GCSH, GEMIN7, GGA3, GLO1, GLT8D1,
GNA11, GNG5, GNG5B, GPN1, GRK2, GTF2H5, GTF3C2, H2AX, HARS1, HDDC3, HIKESHI, HMGCR, HMGN3, HNRNPH2, HRAS, HRCT1, HS1BP3, HSD17B7, HSPB1, HSPG2, IKBIP, ILF3, INA, INTS14, INTS15,
IQCK, IRAK2, JAKMIP2, KCNA4, KDM3B, KIAA0408, KIF3B, KLC2, KLRG1, L3MBTL2, LCLAT1, LCMT2, LDOC1, LETM1, LIX1, LRFN3, LRRC28, LRRC8D, LRTM1, LSM10, MACROD1, MACROD2, MAD2L1BP, MAD2L2, MAP2K2,
MAP2K3, MAP3K11, MAP4, MAPDA, MAPK7, MARVELD1, MAST4, MAZ, MBNL2, MCRS1, MDM2, ME1, MED19, MEGF11, MEN1, METTL23, MFAP1, MGAT2, MID1IP1, MIDEAS, MIMS2, MKNK2, MOB3A, MORC4, MORN4,
MRPL12, MRPL36, MRPS16, MRPS6, MRS2, MSRB1, MTA1, MTERF2, MTHFD1L, MTMR1, MTR, MVK, MXD4, MYO1D, MYORG, NAA10, NAA60, NANOS1, NCBP2, NCBP2L, NCKAP5L, NCLN, NCOR2, NEDD9, NEK4,
NEXN, NF2, NFIC, NHS, NHSL3, NIF3L1, NINJ1, NKIRAS2, NPPA, NPS, NPW, NRGN, NT5C3B, NT5DC1, NUDT16, OTP, OXTR, P3H3, P4HB, PACC1, PAK4, PALLD, PAM16, PCBP1, PCDHB5,
PCGF5, PCSK5, PCSK7, PCYOX1, PCYT2, PDGFC, PDLIM1, PDZRN3, PEG10, PHEX, PHPT1, PI4K2A, PI4KB, PIK3R2, PIM3, PITPNB, PITX1, PLAGL2, PLEKHA2, PLIN3, PLK2, PLOD2, PLOD3, PNN, POGLUT3,
POLR3F, PPCS, PPP1CA, PPP2R2B, PPP6R2, PRDM2, PRDX6, PRPH, PRPSAP1, PSAT1, PSMG3, PSPH, PTP4A1, QSER1, RAB11B, RAB33A, RAB35, RAB8A, RANBP3, RARG, RAVER1, RBCK1, RBPMS2, REEP5, RFX1,
RFX7, RGS5, RHBDD1, RHBDL2, RIMBP3, RIMBP3B, RIMBP3C, RIN3, RMND5A, RNF10, RNF208, RNF31, RNF34, RNPEPL1, ROR1, RPL28, RPP38, RRAGA, RRM2B, RTL8A, RTL8B, RTL8C, RWDD2A, SAC3D1, SAMD1,
SCAMP4, SCARF2, SCO1, SDHAF2, SEC16A, SEC24D, SENP3, SF1, SF3B3, SFT2D3, SH2B3, SH3BGRL, SH3D19, SHISA9, SHROOM3, SIRT6, SKI, SLC10A7, SLC15A3, SLC25A1, SLC25A38, SLC25A44, SLC29A1, SLC29A4, SLC35F1,
SLC38A12, SLC8B1, SLITRK5, SLTM, SMIM11, SMO, SNRNP25, SNRNP35, SOBP, SON, SPATA21, SPATA6, SPCS1, SPHK2, SPTBN2, SRA1, SRM, SRPRA, STARD4, STC1, STK11, SULF2, SUOX, SUPT7L, SUSD6,
SYNJ2, TAF12, TBCCD1, TCTN3, TESK1, TFAP2C, TGFBR2, THSD7A, TLE6, TMEM143, TMEM184A, TMEM184B, TMEM184C, TMEM222, TMEM97, TNFRSF10A, TNFRSF10B, TNFRSF10C, TNFRSF10D, TNIP1, TNRC18, TOMM40, TOMM40L, TP53INP2, TPM2,
TPRN, TRAPPC13, TRIM27, TSFM, TSPYL1, TSPYL4, TSPYL6, TTC28, TXNDC5, UAP1, UBALD1, UBAP1, UPRT, USP38, VASH2, VCP, VDAC1, VEGFB, VLDLR, VPS37B, VPS45, VTCN1, WDR24, WHAMM, XXYLT1,
YIF1B, ZBED5, ZBTB45, ZC3H18, ZC3H7A, ZDHHC12, ZDHHC16, ZDHHC22, ZFAND3, ZMAT3, ZNF207, ZNF414, ZNF598, ZNF628, ZNF672, ZSWIM1
